LOXL2
Homo sapiens, Enrichr library BioPlex 2017

Set type: proteins that physically interact with the named protein or belong to its complex
Resource: http://bioplex.hms.harvard.edu/

Genes (21):
SCGB2A2, DEFA1, LYZL2, WNT7A, INSL5, IL12RB1, IK, KLK5, RBM14-RBM4, TAFAZZIN, FBXO7, TINAGL1, KLK11, OS9, LRP1, IDS, TMEM25, PSG8, PLAUR, ADAMTS4, DEFA5
